GO term: beta-2-microglobulin binding
Species: Macaca mulatta
Database: Gene Ontology annotations
Description: Binding to beta-2-microglobulin.
Identifier: GO:0030881
Parent terms: is a protein binding
Aspect: molecular function
Evidence codes: IBA biological aspect of ancestor; IEA electronic annotation

Genes annotated directly (4):
- MR1 (major histocompatibility complex, class I-related): enables, IEA
- MAMU-F (major histocompatibility complex, class I, F): enables, IBA; IEA
- MAMU-E (major histocompatibility complex, class I, E): enables, IBA; IEA
- HFE (homeostatic iron regulator): enables, IEA

Genes annotated directly: enables, IBA (10):
- MAMU-A3 (major histocompatibility complex, class I, A)
- LOC720132
- A0A5F8AGU7
- FCGRT (Fc gamma receptor and transporter)
- H9H2Y6
- LOC719702 (HLA class I histocompatibility antigen, B-46 alpha chain-like)
- LOC106995452 (saoe class I histocompatibility antigen, A alpha chain-like)
- LOC100426197 (class I histocompatibility antigen, Gogo-B*0101 alpha chain)
- LOC694372 (class I histocompatibility antigen, Gogo-B*0103 alpha chain-like)
- A0A5F8A6E2
